Gene set: Neural Progenitor cell:Eye
Species: Homo sapiens
Database: Enrichr library CellMarker Augmented 2021
Set type: marker genes of a cell type
Resource: http://biocc.hrbmu.edu.cn/CellMarker/

Genes (99):
ADCY6, ADGRL2, AKAP12, AMOTL2, ANGPTL2, ANK2, ANTXR1, APBB2, ARHGEF17, ARHGEF25, BCAR1, CACNA2D1, CAP2, CASKIN2, CD276, CDR2L, CHST3, COL4A1, COL4A2, COL5A2, COL6A1, CPE, CRMP1, DAB2IP, DDAH1,
DOCK1, DPYSL3, ENAH, EPB41L1, ETV1, FAT1, FBXL7, FERMT2, FIGN, FKBP10, FKBP9, FLNC, FNDC4, FZD7, GJA1, GLI2, GNG12, GPC1, GPR161, GPR176, GPRC5B, HSPA12A, IGDCC4, ITSN1, LAMB1,
LAMB2, LAMC1, LIFR, LRCH2, LRP4, MAGI1, MAP1B, MEIS3, MMP16, MPDZ, NAV2, NCKAP1, NES, NFATC4, NR2F1, NUAK1, OBSL1, PCDH18, PCDHB10, PCDHB15, PCGF2, PHLDB1, PKDCC, PTPN21, PTPRG,
RAI14, RASSF8, RBFOX2, RHBDF1, RND3, SCARA3, SDC3, SH3PXD2B, SLIT2, SMARCA1, SPRY4, SYDE1, TBC1D16, TEAD1, TEAD2, TENM3, TJP1, TLN2, TMEM47, TSPAN11, TUBB2B, UNC13B, YAP1, ZNF423
